potassium ion transport
Canis lupus familiaris, Gene Ontology annotations

The directed movement of potassium ions (K+) into, out of or within a cell, or between cells, by means of some agent such as a transporter or pore.

Identifier: GO:0006813
Synonyms: cellular potassium ion transport
Parent terms: is a metal ion transport
Child terms with annotated genes: potassium ion transmembrane transport (155)
Aspect: biological process
Evidence codes: IBA biological aspect of ancestor; IDA direct assay; IEA electronic annotation; ISA sequence alignment; ISS sequence or structural similarity

Genes annotated directly (7):
- KCNMB3 (potassium calcium-activated channel subfamily M regulatory beta subunit 3): involved in, IEA; IBA
- KCNJ2 (potassium inwardly rectifying channel subfamily J member 2): involved in, IEA; ISS
- KCNMB1 (potassium calcium-activated channel subfamily M regulatory beta subunit 1): involved in, IEA; IBA
- KCNB2 (potassium voltage-gated channel subfamily B member 2): involved in, IEA; ISS
- KCNMA1 (potassium calcium-activated channel subfamily M alpha 1): involved in, IEA; ISA PMID:8973172
- KCNH2 (potassium voltage-gated channel subfamily H member 2): involved in, IDA PMID:11417212; IEA
- KCNMB4 (potassium calcium-activated channel subfamily M regulatory beta subunit 4): involved in, IEA; IBA

Genes annotated directly: involved in, IEA (85):
- A0A8I3N421
- A0A8I3NFJ8
- A0A8I3PYI8
- ABCC8 (ATP binding cassette subfamily C member 8)
- ABCC9 (ATP binding cassette subfamily C member 9)
- AQP1 (aquaporin 1)
- ATP12A (ATPase H+/K+ transporting non-gastric alpha2 subunit)
- ATP1A1 (ATPase Na+/K+ transporting subunit alpha 1)
- ATP1A2 (ATPase Na+/K+ transporting subunit alpha 2)
- ATP1A3 (ATPase Na+/K+ transporting subunit alpha 3)
- ATP1B1 (ATPase Na+/K+ transporting subunit beta 1)
- ATP1B2 (ATPase Na+/K+ transporting subunit beta 2)
- ATP1B3 (ATPase Na+/K+ transporting subunit beta 3)
- ATP1B4 (ATPase Na+/K+ transporting family member beta 4)
- ATP4A (ATPase H+/K+ transporting subunit alpha)
- ATP4B (ATPase H+/K+ transporting subunit beta)
- CNGA4 (cyclic nucleotide gated channel subunit alpha 4)
- HCN2 (hyperpolarization activated cyclic nucleotide gated potassium and sodium channel 2)
- HCN3 (hyperpolarization activated cyclic nucleotide gated potassium channel 3)
- HCN4 (hyperpolarization activated cyclic nucleotide gated potassium channel 4)
- KCNA1 (potassium voltage-gated channel subfamily A member 1)
- KCNA10 (potassium voltage-gated channel subfamily A member 10)
- KCNA2 (potassium voltage-gated channel subfamily A member 2)
- KCNA3 (potassium voltage-gated channel subfamily A member 3)
- KCNA4 (potassium voltage-gated channel subfamily A member 4)
- KCNA5 (potassium voltage-gated channel subfamily A member 5)
- KCNA6 (potassium voltage-gated channel subfamily A member 6)
- KCNA7 (potassium voltage-gated channel subfamily A member 7)
- KCNAB1 (potassium voltage-gated channel subfamily A regulatory beta subunit 1)
- KCNAB2 (potassium voltage-gated channel subfamily A regulatory beta subunit 2)
- KCNAB3 (potassium voltage-gated channel subfamily A regulatory beta subunit 3)
- KCNB1 (potassium voltage-gated channel subfamily B member 1)
- KCNC1 (potassium voltage-gated channel subfamily C member 1)
- KCNC2 (potassium voltage-gated channel subfamily C member 2)
- KCNC3 (potassium voltage-gated channel subfamily C member 3)
- KCNC4 (potassium voltage-gated channel subfamily C member 4)
- KCND1 (potassium voltage-gated channel subfamily D member 1)
- KCND2 (potassium voltage-gated channel subfamily D member 2)
- KCND3 (potassium voltage-gated channel subfamily D member 3)
- KCNE2 (potassium voltage-gated channel subfamily E regulatory subunit 2)
- KCNE3 (potassium voltage-gated channel subfamily E regulatory subunit 3)
- KCNF1 (potassium voltage-gated channel modifier subfamily F member 1)
- KCNG1 (potassium voltage-gated channel modifier subfamily G member 1)
- KCNG3 (potassium voltage-gated channel modifier subfamily G member 3)
- KCNG4 (potassium voltage-gated channel modifier subfamily G member 4)
- KCNH1 (potassium voltage-gated channel subfamily H member 1)
- KCNH3 (potassium voltage-gated channel subfamily H member 3)
- KCNH4 (potassium voltage-gated channel subfamily H member 4)
- KCNH5 (potassium voltage-gated channel subfamily H member 5)
- KCNH6 (potassium voltage-gated channel subfamily H member 6)
- KCNH7 (potassium voltage-gated channel subfamily H member 7)
- KCNH8 (potassium voltage-gated channel subfamily H member 8)
- KCNJ1 (potassium inwardly rectifying channel subfamily J member 1)
- KCNJ10 (potassium inwardly rectifying channel subfamily J member 10)
- KCNJ11 (potassium inwardly rectifying channel subfamily J member 11)
- KCNJ12 (potassium inwardly rectifying channel subfamily J member 12)
- KCNJ13 (potassium inwardly rectifying channel subfamily J member 13)
- KCNJ14 (potassium inwardly rectifying channel subfamily J member 14)
- KCNJ15 (potassium inwardly rectifying channel subfamily J member 15)
- KCNJ16 (potassium inwardly rectifying channel subfamily J member 16)
- KCNJ3 (potassium inwardly rectifying channel subfamily J member 3)
- KCNJ6 (potassium inwardly rectifying channel subfamily J member 6)
- KCNJ8 (potassium inwardly rectifying channel subfamily J member 8)
- KCNJ9 (potassium inwardly rectifying channel subfamily J member 9)
- KCNK18 (potassium two pore domain channel subfamily K member 18)
- KCNK6 (potassium two pore domain channel subfamily K member 6)
- KCNMB2 (potassium calcium-activated channel subfamily M regulatory beta subunit 2)
- KCNN1 (potassium calcium-activated channel subfamily N member 1)
- KCNN2 (potassium calcium-activated channel subfamily N member 2)
- KCNN3 (potassium calcium-activated channel subfamily N member 3)
- KCNN4 (potassium calcium-activated channel subfamily N member 4)
- KCNQ1 (potassium voltage-gated channel subfamily Q member 1)
- KCNQ2 (potassium voltage-gated channel subfamily Q member 2)
- KCNQ3 (potassium voltage-gated channel subfamily Q member 3)
- KCNQ4 (potassium voltage-gated channel subfamily Q member 4)
- KCNQ5 (potassium voltage-gated channel subfamily Q member 5)
- KCNS1 (potassium voltage-gated channel modifier subfamily S member 1)
- KCNS2 (potassium voltage-gated channel modifier subfamily S member 2)
- KCNS3 (potassium voltage-gated channel modifier subfamily S member 3)
- KCNT1 (potassium sodium-activated channel subfamily T member 1)
- KCNT2 (potassium sodium-activated channel subfamily T member 2)
- KCNU1 (potassium calcium-activated channel subfamily U member 1)
- KCNV1 (potassium voltage-gated channel modifier subfamily V member 1)
- KCNV2 (potassium voltage-gated channel modifier subfamily V member 2)
- PKD2 (polycystin 2, transient receptor potential cation channel)

Further genes annotated to more specific terms (64):
SLC12A2, SLC9D1, SLC12A1, SLC9A5, KCNK4, SLC12A5, SLC9A2, KCNK5, SLC24A5, TMEM175, WNK4, SLC9A8, LRRC52, SLC24A3, CLNS1A, TMEM38B, SLC12A6, SLC24A2, SLC24A1, HCN1, KCNIP2, KCNK7, NRROS, SLC12A3, SLC12A9,
KCNK17, SLC9A1, SLC9A3, FXYD4, TMEM38A, KCNK1, SLC9A9, KCNK9, LETM1, SNAP25, SLC9C2, SLC12A7, CCDC51, KCNK10, A0A8I3P4I4, MCOLN1, LRRC26, LRRC38, PKD2L1, LRRC55, SLC9C1, KCNK12, KCNE5, ABCB8, SLC12A8,
SLC9A6, SLC9A7, SLC24A4, KCNK13, A0A8I3MJK1, SLC9A4, GHITM, MCOLN3, KCNK16, SLC12A4, KCNK2, KCNK3, KCNK15, TRPM5
